CYSTM1 (Homo sapiens): relations recorded in curated interaction databases

CYSTM1 interacts with AGK (BioGRID) [PMID 28712724]; ANKRD13A (BioGRID) [PMID 33961781]; ARVCF (BioGRID) [PMID 33961781]; BAG3 (IntAct/BioGRID) [PMID 32296183]; CFTR (IntAct) [PMID 36012204]; CYP3A7 (BioGRID) [PMID 33961781]; DHRS3 (BioGRID) [PMID 33961781]; GLP1R (BioGRID) [PMID 23864651]; GNAI2 (BioGRID) [PMID 22939629]; IER3IP1 (BioGRID) [PMID 22939629]; MEP1B (IntAct) [PMID 27180358]; MFSD4A (IntAct/BioGRID) [PMID 28514442, 33961781]; MYADM (BioGRID) [PMID 33961781]; NDUFB11 (BioGRID) [PMID 22939629]; RAB11A (BioGRID) [PMID 22939629]; SLC16A1 (BioGRID) [PMID 22939629]; SLC22A1 (BioGRID) [PMID 31318583]; SLC39A5 (IntAct/BioGRID) [PMID 28514442, 33961781]; SRC (BioGRID) [PMID 33961781]; SYT16 (IntAct/BioGRID) [PMID 32296183]; TM4SF5 (BioGRID) [PMID 33961781]; TMX1 (BioGRID) [PMID 22939629]; UQCR10 (BioGRID) [PMID 22939629]; UQCRQ (BioGRID) [PMID 22939629]; WDR5 (BioGRID) [PMID 33022573].